# Coffin-Siris syndrome 4

Organism: Danio rerio
Source: Alliance of Genome Resources disease annotations
Evidence codes: IEA electronic annotation

A Coffin-Siris syndrome that has material basis in an autosomal dominant mutation of the SMARCA4 gene on chromosome 19p13.2.

Associated genes (1):
- smarca4a (SWI/SNF related BAF chromatin remodeling complex subunit ATPase 4a): implicated via orthology, IEA based on SMARCA4 (Hsa)

Identifier: DOID:0070046
Synonyms: autosomal dominant mental retardation 16; CSS4; INTELLECTUAL DISABILITY, AUTOSOMAL DOMINANT 16; MRD16
Parent terms: is a Coffin-Siris syndrome
